Organism: Homo sapiens
Source: miEAA, miRTarBase mature

microRNAs (1):
- hsa-miR-148b-3p

microRNA set: NDN
